Gene list: CPN1
Species: Homo sapiens
Database: Harmonizome dataset Pathway Commons Protein-Protein Interactions
Description: carboxypeptidase N, polypeptide 1. Carboxypeptidase N is a plasma metallo-protease that cleaves basic amino acids from the C terminal of peptides and proteins. The enzyme is important in the regulation of peptides like kinins and anaphylatoxins, and has also been known as kininase-1 and anaphylatoxin inactivator. This enzyme is a tetramer comprised of two identical regulatory subunits and two identical catalytic subunits; this gene encodes the catalytic subunit. Mutations in this gene can be associated with angioedema or chronic urticaria resulting from carboxypeptidase N deficiency. [provided by RefSeq, Jul 2008] (NCBI Entrez Gene Database, 1369)
Link: http://www.ncbi.nlm.nih.gov/gene/1369
Set type: interacting protein
Association: protein-protein associations from low-throughput or high-throughput protein-protein interaction data
Measurement: association by data aggregation

Genes (7):
C3, C5, CDC42, CLEC4G, CPN2, INS, KNG1
